Organism: Xenopus laevis
Source: Gene Ontology annotations
Aspect: biological process
Evidence codes: IMP mutant phenotype

Genes annotated directly (3):
- edil3.L (EGF like repeats and discoidin domains 3 L homeolog): acts upstream of or within, IMP PMID:20823067
- ctnnb1.L (catenin beta 1 L homeolog): acts upstream of or within, IMP PMID:18804460
- wnt6.S (Wnt family member 6 S homeolog): acts upstream of or within, IMP PMID:18804460

Further genes annotated to more specific terms (2):
phactr4.S, phactr4.L

GO term: embryonic camera-type eye development
The process occurring during the embryonic phase whose specific outcome is the progression of the eye over time, from its formation to the mature structure.
Identifier: GO:0031076
Synonyms: embryonic eye development
Parent terms: is a camera-type eye development; is a embryonic organ development
Child terms with annotated genes: embryonic camera-type eye morphogenesis (3)
